interleukin-13 receptor complex
Bos taurus, Gene Ontology annotations

A protein complex that binds interleukin-13; consists of two chains, interleukin-13 receptor alpha1 chain and interleukin-4 receptor alpha chain.

Identifier: GO:0005898
Synonyms: IL-13 receptor complex
Parent terms: is a plasma membrane signaling receptor complex
Aspect: cellular component
Evidence codes: IEA electronic annotation

Genes annotated directly (2):
- IL13 (interleukin 13): part of, IEA
- IL13RA1 (interleukin 13 receptor subunit alpha 1): part of, IEA
